PCDHB5 (Homo sapiens): relations recorded in curated interaction databases

PCDHB5 interacts with ATP2A3 (IntAct/BioGRID) [PMID 28514442]; CD9 (IntAct) [PMID 26686862]; DGKB (IntAct/BioGRID) [PMID 17353931]; GAS6 (IntAct/BioGRID) [PMID 28514442, 33961781]; GRB2 (IntAct/BioGRID) [PMID 25814554]; MYLK3 (BioGRID) [PMID 33961781]; PCDHB11 (BioGRID) [PMID 33961781]; PCDHB3 (BioGRID) [PMID 33961781]; PIK3R3 (IntAct/BioGRID) [PMID 25814554]; PTP4A2 (IntAct/BioGRID) [PMID 28514442, 33961781]; RDH13 (IntAct/BioGRID) [PMID 28514442, 33961781]; RNF4 (BioGRID) [PMID 29180619]; RPL23 (IntAct/BioGRID) [PMID 28514442, 33961781]; TNFAIP3 (IntAct/BioGRID) [PMID 28514442, 33961781].